# NEUROD6 human tf ARCHS4 coexpression

Organism: Homo sapiens
Source: Enrichr library ARCHS4 TFs Coexp
Set type: genes whose expression correlates most with the named gene across public RNA-seq samples
Resource: http://amp.pharm.mssm.edu/archs4

Genes (299):
AC000041.10, AC000095.9, AC002429.5, AC005077.7, AC080125.1, AC098831.4, AC114812.9, ACTG1P4, ADAMTS3, ADD2, AKAP9, AKT3, AL365181.1, AMER2, AP5M1, APC, API5P2, ARHGAP21, ATAT1, ATCAY, ATF1P1, ATOH7, ATP6V1G2, AURKC, BCL11A,
BCL11B, BHLHE22, BICD1, C1QTNF12, C2orf80, CACNA1E, CALM2P1, CAMLG, CBX5, CCDC117, CCDC148, CCP110, CDC42P1, CDK5R1, CEP15, CEP170, CEP170P1, CEP89, CLCN4, CLVS1, CNTNAP2, COPG1, COPS8, COQ3, CORO2B,
CSGALNACT1, CTA-963H5.5, CTC-444N24.9, CTC-512J12.6, CTC-512J14.5, CTD-2102P23.1, CTD-2339M3.1, CTD-2575K13.6, CTTNBP2, CXADR, CXXC1P1, CYP46A1, CYRIA, DAB1, DCHS2, DCX, DDIT4, DIXDC1, DMRTC1, DNAJB6, DOK6, DPYSL2, EFR3B, ELOVL6, EML1,
EMX1, ENPP7P10, ENPP7P6, EPHA5, EPHA7, ERCC6L2, ETNK1, EXOC5, FAM110B, FAM117B, FAM171B, FAM234B, FAM236A, FAT4, FEZ1, FOXG1, FSTL5, FXYD6, GGTA2P, GLCE, GLYATL1P2, GNG4, GPR12, GPR22, GRIA1,
GRIA2, GRIK3, GSTA4, GUCY1A2, GUSBP4, HECW1, HMGB1P13, HMGB1P41, IK, INHCAP, INO80D, JAKMIP2, JPT1, KAZN, KCNMB2, KCNQ3, KDM3A, KIDINS220, KIFAP3, LLNLF-187D8.1, LMO3, LRP12, LRRC7, MAP1B, MAP2,
MARCHF6, MCTS2, MIMS1, MLLT11, MN1, MPPED1, MRPL30P1, MTCYBP21, MYT1L, NBEA, NCKAP5, NDST3, NDST4, NDUFA5P2, NECAP1, NEDD4L, NELL2, NFIA, NFIB, NHSL1, NKAIN1, NOL4, NOL4L, NREP, NSG2,
NTRK3, NTS, NUDT3, NUS1P1, NYAP2, OGA, OLA1P1, OPCML, OR7E162P, OSBPL6, OTUD6A, PABPC1P11, PAK5, PCBP3, PCDHA1, PGAM1P4, PGAP1, PGPEP1L, PHACTR3, PJA1, PLPPR1, POMK, PPIEL, PPP2R2B, PRDM8,
PRELID3A, PTBP2, PTK2, PTPRO, RAB33A, RAB6C-AS1, RAPGEF2, RB1CC1, RBBP5, RBFOX2, RGS7, RMND1, RNF216, RNF34, RNFT1P3, RNMT, RORB, RP1-217P22.2, RP11-1074O12.1, RP11-116B19.2, RP11-1415C14.3, RP11-201O14.2, RP11-236P24.1, RP11-335G20.7, RP11-348H3.2,
RP11-38C17.1, RP11-403B2.10, RP11-453D16.2, RP11-545M17.3, RP11-5P18.10, RP11-60E8.4, RP11-678L1.1, RP11-744K17.8, RP11-759F5.1, RP11-792A8.3, RP11-93I21.2, RP3-399J4.4, RP3-403A15.5, RP4-718P11.1, RP5-961K14.1, RPL31P58, RPL7P17, RPL7P46, RPS20P33, RPSAP18, RTN3, RUNX1T1, S100G, SCRN1, SDR39U1,
SEPTIN3, SERINC1, SERTAD4BP, SEZ6, SHANK2, SHISA2, SHTN1, SIAH3, SKA2, SLC22A14, SLC24A2, SLC6A15, SLCO5A1, SMIM17, SNAP91, SNX27, SORBS2, SOX11, SOX4, SOX5, SPG21, SRGAP2C, SSBP2, ST18, STH,
SUMO2P3, SYT6, TBC1D24, TCERG1, TCF4, TCP10L, TCP10L3, TFCP2, TM2D3, TMEM108, TP53BP1, TRIM2, TRMT9B, TTC3, TTC9B, TUB, TUBA1A, UBE2Q2P2, USP49, VCPKMT, VDAC1P5, VDAC1P7, VN1R76P, VN1R85P, VPS72,
VSTM2B, VTA1, WASF1, WDR47, XPR1, XXBAC-B562F10.12, YWHAQP6, ZBED8, ZBTB18, ZC2HC1A, ZFP37, ZFPM2, ZNF148, ZNF224, ZNF226, ZNF286B, ZNF333, ZNF527, ZNF548, ZNF699, ZNF766, ZNF91, ZNRF2P2, ZSWIM3
